Organism: Homo sapiens
Source: MSigDB 2026.2.Hs, GO biological process

Members (40):
PIK3R1 IQSEC1 PLXNC1 C1QC MAP4K4 PAK4 FER SARM1 CASP3 XKR8 ADGRB3 PRICKLE1 C3 VANGL2 DKK1 KCNK13 ADGRG1 NGEF CX3CL1 ARF6 MAPRE2 EPHA4 RAB40A C1QB DUSP3
ITGAM RNF7 TGFB3 MYLK3 IL1B ABCC8 C1QA ITGB1 C1QL1 RHOU TREM2 CX3CR1 TGFBR1 CUL5 SNAI2

Set: GOBP_CELL_JUNCTION_DISASSEMBLY
cell junction disassembly
Exact source: GO:0150146
